# Alacrima

Organism: Homo sapiens
Source: Enrichr library GeDiPNet 2023
Set type: genes associated with a disease
Resource: http://gedipnet.bicnirrh.res.in/

Genes (12):
AAAS, CLDN10, DST, ELP1, FGF10, FGFR2, FGFR3, GMPPA, NGLY1, PAX1, SETBP1, SOX10
